Organism: Homo sapiens
Source: Gene Ontology annotations
Aspect: molecular function
Evidence codes: IDA direct assay; IEA electronic annotation; IMP mutant phenotype; IPI physical interaction; ISS sequence or structural similarity; TAS traceable author statement

Genes annotated directly (14):
- FGF20 (fibroblast growth factor 20): enables, TAS PMID:11306498
- HPSE2 (heparanase 2 (inactive)): enables, IDA PMID:20576607
- LPL (lipoprotein lipase): enables, IMP PMID:11342582
- HRG (histidine rich glycoprotein): enables, IDA PMID:15138272; IDA PMID:16436387
- PTPRS (protein tyrosine phosphatase receptor type S): enables, ISS
- SEMA5A (semaphorin 5A): enables, ISS
- APP (amyloid beta precursor protein): enables, IMP PMID:21289173
- APOE (apolipoprotein E): enables, IDA PMID:23676495; IDA (part of positive regulation of endocytosis) PMID:7683668; IDA PMID:9488694; IEA
- AZU1 (azurocidin 1): enables, IDA PMID:15879141
- ITGA2 (integrin subunit alpha 2): enables, TAS (occurs in endothelial cell; has input HSPG2; negatively regulates angiogenesis) PMID:21126803
- COMP (cartilage oligomeric matrix protein): enables, IDA PMID:17588949
- CFH (complement factor H): enables, IDA PMID:22471560
- LRP1 (LDL receptor related protein 1): enables, TAS PMID:21289173
- AGRN (agrin): enables, ISS

Genes annotated directly: enables, IEA (7):
FST, PTPRC, FBLN7, PLA2G2D, DAG1, CHRD, SLIT1

Complexes and other annotated entities (2):
- Complement factor H complex: enables, IPI PMID:22471560
- Heparanase complex: enables, IDA PMID:12213822

GO term: heparan sulfate proteoglycan binding
Binding to a heparan sulfate proteoglycan, any proteoglycan containing heparan sulfate as the glycosaminoglycan carbohydrate unit.
Identifier: GO:0043395
Parent terms: is a proteoglycan binding
